# 19074895-Table1

Organism: Homo sapiens
Source: Harmonizome dataset GeneSigDB Published Gene Signatures
Set type: PubMedID
Association: gene-PubMedID associations by PubMedID of publication reporting gene signature
Measurement: association by data aggregation

Genes (80):
- DDX20 (DEAD-box helicase 20)
- GTF2I (general transcription factor IIi)
- PRKAR1A (protein kinase cAMP-dependent type I regulatory subunit alpha)
- ARIH1 (ariadne RBR E3 ubiquitin protein ligase 1)
- CCNC (cyclin C)
- PPIC (peptidylprolyl isomerase C)
- PPIA (peptidylprolyl isomerase A)
- DCT (dopachrome tautomerase)
- PPIB (peptidylprolyl isomerase B)
- CD163 (CD163 molecule)
- DNAJA1 (DnaJ heat shock protein family (Hsp40) member A1)
- CDKL1 (cyclin dependent kinase like 1)
- H1-6 (H1.6 linker histone, cluster member)
- PCNA (proliferating cell nuclear antigen)
- NUP107 (nucleoporin 107)
- CDC27 (cell division cycle 27)
- PRDX1 (peroxiredoxin 1)
- EPB41 (erythrocyte membrane protein band 4.1)
- LSM6 (LSM6 homolog, U6 small nuclear RNA and mRNA degradation associated)
- GLRX2 (glutaredoxin 2)
- MED7 (mediator complex subunit 7)
- FCGR1A (Fc gamma receptor Ia)
- RBM8A (RNA binding motif protein 8A)
- SNRPF (small nuclear ribonucleoprotein polypeptide F)
- PSMB5 (proteasome 20S subunit beta 5)
- SCAND1 (SCAN domain containing 1)
- UBE2R2 (ubiquitin conjugating enzyme E2 R2)
- RAD51C (RAD51 paralog C)
- XPO1 (exportin 1)
- TAF9 (TATA-box binding protein associated factor 9)
- WRN (WRN RecQ like helicase)
- CDK7 (cyclin dependent kinase 7)
- CDKN3 (cyclin dependent kinase inhibitor 3)
- STX5 (syntaxin 5)
- HNRNPA2B1 (heterogeneous nuclear ribonucleoprotein A2/B1)
- GTF2H3 (general transcription factor IIH subunit 3)
- ERO1A (endoplasmic reticulum oxidoreductase 1 alpha)
- PPP2R2C (protein phosphatase 2 regulatory subunit Bgamma)
- SNRPB2 (small nuclear ribonucleoprotein polypeptide B2)
- CLEC4M (C-type lectin domain family 4 member M)
- NCOA4 (nuclear receptor coactivator 4)
- PPP6C (protein phosphatase 6 catalytic subunit)
- MACF1 (microtubule actin crosslinking factor 1)
- GEMIN4 (gem nuclear organelle associated protein 4)
- PSMA5 (proteasome 20S subunit alpha 5)
- RAN (RAN, member RAS oncogene family)
- PRDX3 (peroxiredoxin 3)
- MGST2 (microsomal glutathione S-transferase 2)
- NEK1 (NIMA related kinase 1)
- SRSF1 (serine and arginine rich splicing factor 1)
- CSTF2 (cleavage stimulation factor subunit 2)
- PRDX6 (peroxiredoxin 6)
- TBP (TATA-box binding protein)
- CDC42 (cell division cycle 42)
- NCOR1 (nuclear receptor corepressor 1)
- CCT8 (chaperonin containing TCP1 subunit 8)
- IFI30 (IFI30 lysosomal thiol reductase)
- SEC63 (SEC63 protein translocation regulator)
- CD86 (CD86 molecule)
- PTGES3 (prostaglandin E synthase 3)
- TOP2A (DNA topoisomerase II alpha)
- CDC73 (cell division cycle 73)
- COPS5 (COP9 signalosome subunit 5)
- FKBP3 (FKBP prolyl isomerase 3)
- TXN (thioredoxin)
- CCT4 (chaperonin containing TCP1 subunit 4)
- TAF6L (TATA-box binding protein associated factor 6 like)
- CD63 (CD63 molecule)
- CPSF6 (cleavage and polyadenylation specific factor 6)
- KAT2A (lysine acetyltransferase 2A)
- SUB1 (SUB1 regulator of transcription)
- CD1D (CD1d molecule)
- PRP4K (pre-mRNA processing factor kinase PRP4K)
- HSPA5 (heat shock protein family A (Hsp70) member 5)
- IFI6 (interferon alpha inducible protein 6)
- CCNG2 (cyclin G2)
- PRDX2 (peroxiredoxin 2)
- KDR (kinase insert domain receptor)
- UBE2E3 (ubiquitin conjugating enzyme E2 E3)
- TBPL1 (TATA-box binding protein like 1)

Study: PMID:19074895
Link: http://genesigdb.org/genesigdb/signaturedetail.jsp?signatureId=19074895-Table1
